Organism: Canis lupus familiaris
Source: Gene Ontology annotations
Aspect: biological process
Evidence codes: IEA electronic annotation

Genes annotated directly (1):
- CDKN2B (cyclin dependent kinase inhibitor 2B): involved in, IEA

Further genes annotated to more specific terms (4):
- RRM2B (ribonucleotide reductase regulatory TP53 inducible subunit M2B)
- SOX15 (SRY-box transcription factor 15)
- FOXO4 (forkhead box O4)
- RRM1 (ribonucleotide reductase catalytic subunit M1)

GO term: regulation of G0 to G1 transition
A cell cycle process that modulates the rate or extent of the transition from the G0 quiescent state to the G1 phase.
Identifier: GO:0070316
Parent terms: is a regulation of cell cycle process
Regulates: regulates G0 to G1 transition
Child terms with annotated genes: negative regulation of G0 to G1 transition (1); positive regulation of G0 to G1 transition (3)
